Organism: Homo sapiens
Source: GenCC gene-disease validity submissions

Genes (1):
- TNFAIP3 (TNF alpha induced protein 3): moderate (autosomal dominant, Ambry Genetics)

Disease: hereditary pediatric Behçet-like disease
Identifier: MONDO:0014761
